Organism: Drosophila melanogaster
Source: Gene Ontology annotations
Aspect: biological process
Evidence codes: IMP mutant phenotype

Genes annotated directly (5):
- BubR1 (Bub1-related kinase): involved in, IMP PMID:17702574
- Kdm5 (Lysine demethylase 5): involved in, IMP PMID:27494704
- Nipped-B (Nipped-B): involved in, IMP PMID:17909832
- solo (sisters on the loose): involved in, IMP PMID:23874232
- vtd (verthandi): involved in, IMP PMID:25101996

Further genes annotated to more specific terms (8):
ball c(3)G Cap-G cona corolla Hus1-like SA1 wrd

GO term: synaptonemal complex organization
A process that is carried out at the cellular level which results in the assembly, arrangement of constituent parts, or disassembly of a synaptonemal complex. A synaptonemal complex is a proteinaceous scaffold formed between homologous chromosomes during meiosis.
Identifier: GO:0070193
Synonyms: synaptonemal complex organisation
Parent terms: is a chromosome organization
Child terms with annotated genes: synaptonemal complex assembly (6); synaptonemal complex disassembly (3)
